# ZNF385D (zinc finger protein 385D)

Organism: Homo sapiens
Source: ChEA3 tissue library, skin
Content: genes co-expressed with the factor in samples of this tissue

Co-expressed genes (300):
SLITRK4, EMCN, GPLD1, XKR4, MS4A2, ZBTB20, KLLN, NOVA1, TTC39B, SRD5A1, KCNMB1, SLC15A1, ZNF652, TMT1A, GK5, PCDHB1, ZNF91, RAB2B, RIC3, GDPGP1, TPH1, DAAM1, PPARA, TRIM72, ZNF333,
HOOK3, FILIP1, NFIA, ZNF117, EMP2, HYCC2, FBXL17, RP11-255H23.2, GABRA4, PGBD4, RETREG1, GPALPP1, ZNF268, STK31, CD3G, ZNF320, LLNLF-187D8.1, ZNF66, GIMAP1, ARHGEF26, PDE11A, HIF3A, RORA, CNR2, C16orf54,
ANKS4B, MIGA1, ELOVL4, ZDHHC15, NFIB, KCNJ3, GHR, PIGX, SERAC1, SMIM14, KCNJ15, GPM6BP1, GPM6BP2, CD47, CACNA1A, PCNX2, SLC46A3, PIAS2, ADTRP, ZNF891, CARD8, NIFKP4, RBPJ, CNDP1, SLC60A2P1,
LRRC74B, SCN7A, IDO2, GAN, ZNF506, CACNB4, TFDP2, PIK3C2G, SELENOP, LRRC37A, TGFBR3, SMARCA2, ATP7A, RP4-569D19.5, PPM1L, AFMID, SYCP3, MS4A10, SUZ12P1, EBF1, FMR1, PPIL6, TCF4, RBM43, ALG14,
PPIAL4G, IMPG2, KMT2E, SRGAP2B, PLA2R1, BRI3BP, RP11-44M6.3, GRIA4, SLC16A10, EMX2, ZNF527, IQCJ, PPARGC1A, NEBL, RP11-484L7.1, ATAD2B, ZNG1E, CACNA1D, LIPH, SLC16A7, MMACHC, SCUBE1, SENP7, CDKL1, ZNF100,
L3MBTL4, DDX25, KLHL30, CCL16, SULT1A1, PTGIR, CRPPA, MOGAT3, PDE6A, LRRC2, RSRC1, SLC25A16, RPS2P45, FAABTP, OR7D2, PXMP4, HACE1, RP5-994D16.11, PDZK1, RP11-354K4.1, SHOX, RHD, MIR9-1HG, OXR1, CSF2RA,
SFI1, HTATSF1P1, TCEANC, SLC25A48, BTBD9, DPP6, ARIH1, PER2, CLIP1, BAZ2B, TBR1, MUC15, TLCD2, RPS6KA6, H2BC26, RYR3, SPTLC3, ARL5A, CORIN, ENDOU, CNKSR2, P2RY13, CELF4, RNF180, LRRC4C,
MAP3K1, RREB1, NEK5, RSKR, PLEKHA3, CA6, THRB, HMGN1P14, RP1-34L19.1, DYNAP, CCNB3P1, EXOSC6, MYO3B, ZNF70, UNC13C, ABHD18, GCM1, PLCE1, DSG1, UGT2A1, TNRC6B, NOL4, SPATA4, ZNF99, ZC3H6,
EIF4E3, CA13, SASH1, U2AF1L4, KB-1980E6.2, DOP1B, DLG2, ZC3H8, ZNF26, STAG2, GNPTAB, CYP4F8, ZNF431, ZNF200, CNOT6L, BKGD, SLC29A4, ZNF397, CRB1, CTC1, MARVELD2, PPM1N, FBXW7, ZBTB25, MBNL2,
RP11-15G8.1, P2RY14, PCMTD1, ZNF280D, PAK5, TPRG1, OLAH, HNRNPA1P54, GABPB2, YPEL2, TFAP2C, ZSWIM1, NPAS3, PTGER3, MIA2, RP11-507M3.1, PAK3, AFF1, LVRN, DDHD1, CACNA1E, ADGRL3, TMEM106B, SLC26A4, AMER3,
AICDA, ATF7IP2, BCL11A, GLB1L3, C7, AVPR1A, CDC42SE2, CNKSR3, GBP1P1, CPEB4, RPS3AP46, IGF1, MACROD2, GPR35, FAM110D, OPRK1, FAM13C, OGN, ACACB, SPP2, PLEKHG1, FOXB1, KBTBD7, ANGPTL5, C10orf67,
GGTA1P, CELF5, EFR3B, UVSSA, RPS6KA5, RP11-1037D22.1, EFNA5, ZNF414, SSTR2, N4BP2L1, TULP4, ARPIN, MAP4K5, ZFP14, AC025335.1, PDCD4, GPATCH2, SPATA6L, SEC14L6, LIFR, MRTFB, ZMAT1, ASPA, RP11-451G4.2, DLX6
